Organism: Homo sapiens
Source: Enrichr library BioPlex 2017
Set type: proteins that physically interact with the named protein or belong to its complex
Resource: http://bioplex.hms.harvard.edu/

Genes (18):
- SCGB1D4 (secretoglobin family 1D member 4)
- GPHA2 (glycoprotein hormone subunit alpha 2)
- SCGB1D1 (secretoglobin family 1D member 1)
- PDGFB (platelet derived growth factor subunit B)
- CALR3 (calreticulin 3)
- RPL28 (ribosomal protein L28)
- PRSS37 (serine protease 37)
- SERPINA12 (serpin family A member 12)
- DKKL1 (dickkopf like acrosomal protein 1)
- XCL1 (X-C motif chemokine ligand 1)
- PSG8 (pregnancy specific beta-1-glycoprotein 8)
- XAGE1A (X antigen family member 1A)
- NXPH2 (neurexophilin 2)
- PNLIPRP1 (pancreatic lipase related protein 1)
- SLAMF1 (signaling lymphocytic activation molecule family member 1)
- IFNE (interferon epsilon)
- DNASE2B (deoxyribonuclease 2 beta)
- ST8SIA4 (ST8 alpha-N-acetyl-neuraminide alpha-2,8-sialyltransferase 4)

Gene list: GPR98
